steroid hydroxylase activity
Arabidopsis thaliana, Gene Ontology annotations

Catalysis of the formation of a hydroxyl group on a steroid by incorporation of oxygen from O2.

Identifier: GO:0008395
Synonyms: steroid monooxygenase activity
Parent terms: is a monooxygenase activity
Child terms with annotated genes: steroid 22S-hydroxylase activity (2)
Aspect: molecular function
Evidence codes: IBA biological aspect of ancestor; IMP mutant phenotype; TAS traceable author statement

Genes annotated directly (2):
- BAS1 (Cytochrome P450 superfamily protein): enables, IMP PMID:10611382; IBA
- ROT3 (Cytochrome P450 superfamily protein): enables, TAS PMID:9694802

Further genes annotated to more specific terms (2):
CYP724A1, DWF4
